Organism: Mus musculus
Source: miEAA, miRWalk GO mature

microRNAs (8):
mmu-miR-124-3p mmu-miR-136-5p mmu-miR-15a-5p mmu-miR-181a-5p mmu-miR-24-3p mmu-miR-26a-5p mmu-miR-324-3p mmu-miR-9-5p

microRNA set: GO0043267 negative regulation of potassium ion transport
